Organism: Homo sapiens
Source: Rat Genome Database disease ontology annotations
Evidence codes: IAGP association of genotype and phenotype

Genes annotated directly (3):
- SYCP3 (synaptonemal complex protein 3): IAGP from ClinVar; IAGP from OMIM; IAGP from ClinVar PMID:25741868
- HFM1 (helicase for meiosis 1): IAGP from ClinVar
- RPL10L (ribosomal protein L10 like): IAGP from ClinVar PMID:32111475

Disease: spermatogenic failure 4
A spermatogenic failure that is characterized by autosomal dominant inheritance of nonobstructive azoospermia caused by meiotic abnormalities that has material basis in mutation in the SYCP3 gene on chromosome 12q23.
Identifier: DOID:0070176
Synonyms: Arrest of Spermatogenesis; Azoospermia Due To Perturbations Of Meiosis; Azoospermia With Maturation Arrest; Spermatogenesis arrest; SPERMATOGENESIS MATURATION ARREST; SPGF4
Parent terms: is a autosomal dominant disease; is a spermatogenic failure; is a azoospermia
